Organism: Homo sapiens
Source: Enrichr library Enrichr Users Contributed Lists 2020
Set type: gene lists contributed by users
Resource: https://maayanlab.cloud/Enrichr

Genes (71):
ADAMTSL2 AMTN ANGPTL4 AQP1 ATG9B BMP6 CDH22 CGB1 CGB2 CGB3 CGB5 CGB7 CGB8 CHRNA9 CLDN14 COMP CRLF1 CYP24A1 DHFR DHFR2 EGR2 EML1 ERG FOSB FOXS1
GAL GASK1B HAVCR2 HMCN2 IFITM10 IRS4 KANK4 KCTD16 LDLRAD4 LEFTY2 LGR6 LHB LIF LMCD1 LRRC43 MATN1 MGP MUC4 MYO7B MYOCD MYOZ1 NCF2 NECTIN4 NEDD9 NKD1
NOX4 NRP2 ODAPH OLFM2 PCDH1 PDGFB PPP1R14C R3HDML RASGRP1 RHOB SERPINE1 SH3RF3 SLC22A3 SLCO5A1 SPNS2 TCIM TNFAIP6 TRABD2B TRIML2 VSTM4 WNT5B

Gene set: TGF beta genes
